# ABI2

Organism: Homo sapiens
Source: miEAA, miRTarBase mature

microRNAs (186):
hsa-miR-6769b-5p, hsa-miR-7151-3p, hsa-miR-99a-3p, hsa-miR-5580-3p, hsa-miR-1277-5p, hsa-miR-432-3p, hsa-miR-620, hsa-miR-3937, hsa-miR-6879-3p, hsa-miR-93-5p, hsa-miR-3976, hsa-miR-6769b-3p, hsa-miR-4731-5p, hsa-miR-297, hsa-miR-30c-1-3p, hsa-miR-4270, hsa-miR-888-5p, hsa-miR-1915-5p, hsa-miR-567, hsa-miR-3165, hsa-miR-532-3p, hsa-miR-1233-5p, hsa-miR-6751-3p, hsa-miR-599, hsa-miR-6826-3p,
hsa-miR-1224-3p, hsa-miR-383-3p, hsa-miR-211-3p, hsa-miR-613, hsa-miR-1224-5p, hsa-miR-6745, hsa-miR-3161, hsa-miR-548a-3p, hsa-miR-7853-5p, hsa-miR-6128, hsa-miR-3689c, hsa-miR-106a-5p, hsa-miR-4728-5p, hsa-miR-619-5p, hsa-miR-375-3p, hsa-miR-3177-5p, hsa-miR-193b-3p, hsa-miR-331-3p, hsa-miR-4308, hsa-miR-374a-3p, hsa-miR-6499-3p, hsa-miR-450a-1-3p, hsa-miR-6504-3p, hsa-miR-6769a-5p, hsa-miR-4302,
hsa-miR-223-5p, hsa-miR-6754-5p, hsa-miR-5583-5p, hsa-miR-3658, hsa-miR-6841-3p, hsa-miR-520d-3p, hsa-miR-548e-3p, hsa-miR-6778-5p, hsa-miR-3129-3p, hsa-miR-190a-3p, hsa-miR-30c-5p, hsa-miR-8069, hsa-miR-2681-5p, hsa-miR-99b-3p, hsa-miR-4659b-3p, hsa-miR-511-3p, hsa-miR-192-3p, hsa-miR-24-2-5p, hsa-miR-548f-3p, hsa-miR-512-3p, hsa-miR-4774-3p, hsa-miR-5582-3p, hsa-miR-149-3p, hsa-miR-548az-3p, hsa-miR-1292-5p,
hsa-miR-6786-3p, hsa-miR-372-3p, hsa-miR-4769-5p, hsa-miR-136-5p, hsa-miR-1293, hsa-miR-520c-3p, hsa-miR-6785-5p, hsa-miR-3689a-3p, hsa-miR-4648, hsa-miR-1178-3p, hsa-miR-1260b, hsa-miR-338-5p, hsa-miR-20b-5p, hsa-miR-302b-3p, hsa-miR-520b-3p, hsa-miR-373-3p, hsa-miR-302c-3p, hsa-miR-4778-3p, hsa-miR-5011-5p, hsa-miR-4654, hsa-miR-1236-3p, hsa-miR-6877-3p, hsa-miR-365b-3p, hsa-miR-6748-5p, hsa-miR-1260a,
hsa-miR-502-5p, hsa-miR-6134, hsa-miR-3190-5p, hsa-miR-3689b-3p, hsa-miR-381-5p, hsa-miR-6849-3p, hsa-miR-526b-3p, hsa-miR-6809-3p, hsa-miR-365a-3p, hsa-miR-105-5p, hsa-miR-24-1-5p, hsa-miR-4659a-3p, hsa-miR-3913-5p, hsa-miR-6506-5p, hsa-miR-548ar-3p, hsa-miR-6766-5p, hsa-miR-106b-5p, hsa-let-7g-3p, hsa-miR-6756-5p, hsa-miR-3122, hsa-miR-1273h-5p, hsa-miR-8059, hsa-miR-4267, hsa-miR-429, hsa-miR-17-5p,
hsa-miR-574-5p, hsa-miR-1-3p, hsa-miR-200c-3p, hsa-miR-4723-3p, hsa-miR-30b-3p, hsa-miR-4753-3p, hsa-miR-6819-3p, hsa-miR-155-5p, hsa-miR-6740-3p, hsa-miR-520e-3p, hsa-miR-3924, hsa-miR-6810-3p, hsa-miR-7106-5p, hsa-miR-6799-5p, hsa-miR-6883-5p, hsa-miR-6788-5p, hsa-miR-30c-2-3p, hsa-let-7a-2-3p, hsa-miR-3187-3p, hsa-miR-887-5p, hsa-miR-3152-5p, hsa-miR-892b, hsa-miR-6867-5p, hsa-miR-6780a-5p, hsa-miR-4430,
hsa-miR-5589-5p, hsa-miR-4694-5p, hsa-miR-6801-3p, hsa-miR-4438, hsa-miR-130b-5p, hsa-miR-4483, hsa-miR-20a-5p, hsa-miR-6856-5p, hsa-miR-134-3p, hsa-miR-4471, hsa-miR-6796-3p, hsa-miR-1193, hsa-miR-361-5p, hsa-miR-3183, hsa-miR-6758-5p, hsa-miR-5089-5p, hsa-miR-8084, hsa-miR-6779-5p, hsa-miR-6875-3p, hsa-miR-519d-3p, hsa-miR-6089, hsa-miR-206, hsa-miR-363-5p, hsa-miR-193a-3p, hsa-miR-200b-3p,
hsa-miR-302d-3p, hsa-miR-4529-5p, hsa-miR-3652, hsa-miR-520a-3p, hsa-miR-6513-5p, hsa-miR-9500, hsa-miR-302e, hsa-miR-4441, hsa-miR-3127-5p, hsa-miR-3934-3p, hsa-miR-302a-3p
